# DNA replication factor C complex

Organism: Sus scrofa
Source: Gene Ontology annotations
Aspect: cellular component
Evidence codes: IBA biological aspect of ancestor; IEA electronic annotation

A complex that loads the DNA polymerase processivity factor proliferating cell nuclear antigen (PCNA) onto DNA, thereby permitting processive DNA synthesis catalyzed by DNA polymerase. In eukaryotes the complex consists of five polypeptides.

Genes annotated directly (4):
- RFC1 (replication factor C subunit 1): part of, IEA
- RFC2 (replication factor C subunit 2): part of, IBA; IEA
- RFC3 (replication factor C subunit 3): part of, IBA; IEA
- RFC4 (replication factor C subunit 4): part of, IBA; IEA

Identifier: GO:0005663
Synonyms: activator 1 complex; RFC complex
Parent terms: is a protein-containing complex; part of replication fork
